# photoreceptor ribbon synapse

Organism: Rattus norvegicus
Source: Gene Ontology annotations
Aspect: cellular component
Evidence codes: IDA direct assay; IEA electronic annotation; ISO sequence orthology

A ribbon synapse between a retinal photoreceptor cell (rod or cone) and a retinal bipolar cell. These contain a plate-like synaptic ribbon.

Genes annotated directly (7):
- Ctbp2 (C-terminal binding protein 2): is active in, IEA; ISO
- Hspa8 (heat shock protein family A (Hsp70) member 8): is active in, IEA; ISO
- Rims2 (regulating synaptic membrane exocytosis 2): is active in, IDA PMID:9252191
- Haus8l2 (HAUS augmin-like complex, subunit 8 like 2): is active in, IEA
- Dag1 (dystroglycan 1): is active in, IEA; ISO | located in, ISO
- Egflam (EGF-like, fibronectin type III and laminin G domains): is active in, ISO | located in, ISO
- Cplx3 (complexin 3): is active in, IEA; ISO

Genes annotated directly: is active in, ISO (12):
Amph, Arfgap3, Atp2b1, Atp2b2, Cacnb2, Cdh23, Cltc, Dnm1, Iqsec2, Lrrtm4, Pacsin1, Sh3gl2

Identifier: GO:0098684
Parent terms: is a ribbon synapse
